AKAP8 (A-kinase anchoring protein 8)
Homo sapiens, ChEA3 tissue library, osteoblast

Content: genes co-expressed with the factor in samples of this tissue

Co-expressed genes (300):
C17orf67, TLNRD1, E4F1, LTO1, WDR55, RPL26P3, DUS1L, FBXL19, CST5, HIC1, C1orf159, RPSAP48, CAPN10, ZNF536, LILRB5, GRIN2C, RP11-468E2.4, RP11-417L14.1, ABHD17A, INPP5E, NPM1P23, NPM1P40, RNF126, ZGPAT, CACTIN,
ACTBP9, PIF1, WDR90, PPP1R2C, TBX2, LA16C-3G11.7, WHAMM, NKX2-8, HBZP1, ANKRD9, TRMU, ARID3B, RCE1, RP11-107F6.4, PKMP1, HELZ2, NEUROD1, RPSAP74, RP11-383G10.3, RP11-1072C15.1, RBM28, CEP131, ARFRP1, ELMO3, SAP25,
RAD54L2, PTCD1, SURF6, LGMNP1, HOXD13, KLK6, RP11-244F12.1, NUDT19, PRRG3, CAPN15, TRIM55, CTD-2073O6.1, CTC-479C5.12, RP11-79P5.10, KIF18B, GATA2, POTEJ, RP11-67P15.1, RNF166, CNTROB, RP11-325O24.5, REC8, TONSL, CH17-12M21.1, EEF1A1P1,
RFLNB, RPL13AP3, RP11-122G18.7, FGF23, TERT, CH17-270A2.2, REXO1, PCNX3, SINHCAFP3, PLCXD3, RP11-158N24.1, LMNTD1, ISL1, RP11-159J3.1, PSG6, NOTCH1, MRPS36P1, PHF5AP1, METRN, SSTR1, ACTBP8, FOXL1, NBPF9, ALDOAP1, OGFR,
NRBF2P3, SAFB2, NOG, HNRNPA1P69, CCDC85B, RAD9A, E2F4, WTAPP1, MTCO1P2, RP11-45H22.1, CSNK1E, RP11-46D6.4, MT1E, RP11-134F2.7, RPL13AP2, CELF1, HYI, KRT8P18, MXD3, RPS14P8, NRBF2P1, KIFC3, PAX2, RCSD1, MEX3D,
AC009065.1, RPL12P26, LCMT2, NOP56P1, REPIN1, DHX38, PGCKA1, AC007919.18, PSG8, RHOT2, SST, NOM1, LETM1, RPL39P5, PSG10P, PUS1, ACP3, RP11-461G12.2, MT1B, HSPA8P16, AC104534.3, RP11-831H9.11, ACTBP11, RP11-466J24.1, ZNF672,
RSPO4, TRABD, CTA-351J1.1, ETHE1, SUCLA2P1, RP11-805F19.4, S1PR1, DMRT2, SNRPGP2, RCC2P5, RP11-114H7.1, HOMER3, REN, SNRPEP2, RPS3AP39, PSG5, SRSF4, KLF7P1, LTK, RP11-302M6.4, RP11-345J13.1, OR1A2, SLC35F3, TUSC1, ALDOAP2,
PROB1, CLDN4, DLL4, TMEM89, WRAP73, LYPD3, CAVIN3, MKRN9P, NPPC, ASPSCR1, FBXL6, UBE2J2, RAD51L3-RFFL, LRCH4, ANKRD13D, STK24P1, RP11-12M9.4, CTD-2192J16.22, RAB4B-EGLN2, AL021546.6, RP11-321N4.5, CTSL3P, MRGBP, CSNK1G2, CNTRL,
CBLN2, PSRC1, TMEM252, MAPKAPK5, MT1X, ATP5PDP1, CYCSP39, PSMC1P2, PRLR, TRHDE, PTBP1P, LYL1, GAL, GLRXP3, RP11-561B11.1, RP11-364L4.1, VAT1L, RPSAP63, RP11-8J23.1, HMG20B, RPL23AP97, SBK3, RP4-612B15.2, RP11-169K16.8, RPSAP53,
ATP5F1EP2, NFKBID, DFFB, HNRNPM, HNRNPA1P26, ACTBP2, AP003068.18, RPS3AP50, AKR1B1P7, SPHK1, DAZAP1, NELFA, TCHP, KRT19P1, C12orf75, OR1L3, RP11-333A23.2, ADRA1D, TBX3, DACT3, SERPINH1P1, CUL1P1, PARP1P1, CRISP3, MTND1P35,
RP11-564A8.4, RP11-820K3.2, GATAD2A, RNF31, EIF4EP3, PSG7, RP1-203P18.1, FRMD3, PSG11, TRAT1, GTPBP3, CNN2P4, GS1-44D20.1, PTGER1, CNN2P1, CTD-2410N18.5, MEMO1P3, RP11-18B16.1, CPXCR1, HMGB1P42, MRI1, MT1M, RP11-19G24.1, KYNUP1, HMGB1P47,
IL17RA, TBX20, LLFOS-48D6.2, RP11-57C19.2, TXNRD2, RPL36AP51, RP11-537H15.4, AKR7L, C6orf47, GFOD2, EIF2S2P4, FLVCR1, LRRC38, RP11-451F20.1, RP11-64K12.1, EZHIP, PHKG2, AC007365.4, HEPACAM, WRNIP1, RPS8P10, EEF1A1P8, RP11-941H19.2, BRD9, BCAR1P1
